Compound: podophyllotoxin
Species: Homo sapiens
Database: DrugCentral

Targets (19):
- TUBB (tubulin beta class I): pIC50 6; structural
- TUBA1B (tubulin alpha 1b): pIC50 6; structural
- TUBB3 (tubulin beta 3 class III): pIC50 6; structural
- TUBA3E (tubulin alpha 3e): pIC50 6; structural
- TUBB8 (tubulin beta 8 class VIII): pIC50 6; structural
- TUBA4A (tubulin alpha 4a): pIC50 6; structural
- TUBB4A (tubulin beta 4A class IVa): pIC50 6; structural
- CYP2C19 (cytochrome P450 family 2 subfamily C member 19): pIC50 5.301; enzyme
- CYP2C9 (cytochrome P450 family 2 subfamily C member 9): pIC50 5.398; enzyme
- TUBB1 (tubulin beta 1 class VI): pIC50 6; structural
- TUBB2A (tubulin beta 2A class IIa): pIC50 6; structural
- CYP3A4 (cytochrome P450 family 3 subfamily A member 4): pIC50 6.222; enzyme
- TUBB6 (tubulin beta 6 class V): pIC50 6; structural
- TUBB2B (tubulin beta 2B class IIb): pIC50 6; structural
- TUBA1C (tubulin alpha 1c): pIC50 6; structural
- TUBA3C (tubulin alpha 3c): pIC50 6; structural
- TUBA1A (tubulin alpha 1a): pIC50 6; structural
- NR3C1 (nuclear receptor subfamily 3 group C member 1): pIC50 7.85; nuclear hormone receptor
- TUBB4B (tubulin beta 4B class IVb): pIC50 6; structural
